Organism: Homo sapiens
Source: ChEA3 tissue library, skin
Content: genes co-expressed with the factor in samples of this tissue

Co-expressed genes (299):
CT45A5, CT45A3, CT45A1, MAGEA4, CT45A6, NAA11, HOMER2P1, MAGEA2, MGAT2P2, RP3-406C18.2, MAGEA11, OR51B5, CYCSP6, PCDHB6, MAGEA3, RP11-218E15.1, CT45A10, FOXR2, XAGE1B, VENTXP3, RP11-341D18.5, PAGE5, CSAG2, DSCR4, XAGE1A,
PCDHB17P, RP11-347H15.5, SLC25A24P2, OR8G5, SAGE1, AC015922.5, E2F6P3, MAGEA6, MGAT2P1, MAGEA12, CT45A7, PAGE2, HBE1, RP11-702C7.1, TENT5D, CTD-2287O16.3, RP11-167P23.4, MS4A13, ARL14EPL, CSAG1, GTSF1, MAGEA2B, CT83, NBPF6, AC087499.5,
HNRNPA2B1, MAGEA10, OR51AB1P, OR2W3, LHX1, QRFPR, CSAG4, IGHVII-44-2, OR51B4, TBX20, RP11-271K11.1, HEATR1, HSPD1, TEX36, TBX10, IL13RA2, AC012512.1, HSP90AB1, RP11-415I12.2, HSP90AA1, SSX2B, NPM1, MTAP, RP11-420K14.3, HOXB4,
FTSJ3, ANKRD30A, GGT8P, CENPIP1, CYP4F34P, PDCD11, OR8G3, IGF2BP3, PCDHA7, PES1P1, CSAG3, AVPR2, PMPCAP1, CTAG1A, SCML2P1, GTF2IP8, AL050303.11, RP11-299H22.3, CT45A8, RP11-313M3.1, OR51B2, GATA4, PCDHA3, COL9A3, OR8Q1P,
IQCJ-SCHIP1, MAGEC2, NUCLEOLIN, MED15P1, CTD-2134P3.2, WI2-88277B6.1, CD70, HAUS6, RRP12, PCDHA8, MEOX2, VENTXP5, HNRNPU, HNRNPA1, AATF, DUXAP9, OR51B8P, RP11-498E11.2, CTAG1B, ZNF98, NCAPD3, DUXAP8, GTF2IP3, ADGRE1, RP11-146E13.5,
NF1P6, PCDHA6, OR8G1, PCDHA2, PFAS, MYH13, IGKV1OR-3, TPTE, OR51B3P, RP11-57A19.4, MCIDAS, UCHL5, PAICS, GGT4P, RUMY3, SLC16A6P1, RUMY1, LA16C-60H5.7, CHD4, DARS2, SLC45A3, DDX46, GPAT3, OR51I2, PCDHA11,
TCOF1, UBBP4, EIF3C, OR6L2P, HMGN2P3, PHF2P2, RP11-30H9.1, TTI1, MELTF, NXF2B, NAT10, FUBP3, FARSA, PUM3, PCDHA5, WWTR1, AD000091.3, RASSF8, TEX19, PRSS33, SET, PHB2, RUMY4, LYAR, RUMY2,
RYR2, IGFN1, NOC2L, SSX6P, CD96, EYA4, SPANXC, FIRRM, CTD-2269E23.3, RP11-262H14.5, WT1, ANP32A, AC027612.4, AKAP8P1, MED15P7, NF1P8, PLAA, OR51I1, MMP16, OR8D1, NBPF5P, AHCTF1, TMPRSS15, DHX9, CT45A2,
SF3B3, BAGE2, OR52D1, ZMYND8, USP24P1, SLC25A24P1, NKX2-4, SLC25A15P4, NUP155, SYTL5, SOX5, RP13-492C18.2, WDR3, PRKDC, RP11-536C10.26, OR10D3, RP11-232D9.2, RP11-536C10.10, CCDC144NL, MCCC2, AC136616.1, RP11-697E23.1, AACSP1, TMPRSS5, XPO1,
TSR1, GDA, CH17-140K24.5, RP11-335E8.1, CHML, FRG1FP, OR8G2P, TICRR, RP11-467M13.3, GOLGA2P11, INPP5F, POLA1, AC073091.2, OR8D2, CKS1BP3, GRAMD1B, RP11-601H16.1, ADAM22, DCAF16, OR8B10P, POU2F1, RFWD3, PDPR, RAC1P9, RBM12B,
EIF3FP1, AC000374.1, MYBBP1A, GS1-600G8.4, RP11-419C19.3, SLC26A2, RAVER1, RP11-275A14.1, NSUN2, SUCLA2P2, MYH4, RRS1, RP11-42L13.3, SRSF1P1, ITGB3, FUS, OR51B6, AC104389.31, HSPA8, ATXN3L, CEBPZ, CERS1, OR51M1, RP11-25D10.2, ALK,
OR51Q1, CLPSL1, NFYAP1, MED15P6, AC009310.1, PCDHB7, RPL32P14, RP11-366M4.14, OR8B2, OR6C70, TUBB8P1, AC104532.2, RP11-419C19.1, SPATA31C2, DHX15, BUB1B, RP11-761N21.2, POTEG, OR51J1, MYH1, COL19A1, SLC6A10P, ZNF695, RBM12

Transcription factor: SOHLH2 (spermatogenesis and oogenesis specific basic helix-loop-helix 2)
